Disease: Ciliary Motility Disorders
Species: Rattus norvegicus
Database: Rat Genome Database disease ontology annotations
Description: Conditions caused by abnormal CILIA movement in the body, usually causing KARTAGENER SYNDROME, chronic respiratory disorders, chronic SINUSITIS, and chronic OTITIS. Abnormal ciliary beating is likely due to defects in any of the 200 plus ciliary proteins, such as missing motor enzyme DYNEIN arms.
Identifier: DOID:9001591
Synonyms: ciliary dyskinesia; ciliary dyskinesias; ciliary motility disorder; ICS; immotile cilia syndrome; immotile cilia syndromes
Parent terms: is a ciliopathy; is a respiratory system disease; is a Otorhinolaryngologic Diseases
Child terms with annotated genes: Meckel syndrome 1 (12); Meckel syndrome 2 (1); Meckel syndrome 3 (2); primary ciliary dyskinesia (81)
Evidence codes: ISO sequence orthology

Genes annotated directly (18):
- Rsph4a (radial spoke head component 4A): ISO from ClinVar PMID:25741868
- Dnah5 (dynein, axonemal, heavy chain 5): ISO from ClinVar PMID:11062149; ISO from ClinVar PMID:28492532
- Inpp5e (inositol polyphosphate-5-phosphatase E): ISO from CTD PMID:19668215
- Rsph1 (radial spoke head component 1): ISO from ClinVar PMID:23993197
- Ccdc40 (coiled-coil domain 40 molecular ruler complex subunit): ISO from ClinVar PMID:25741868
- Dnah8 (dynein, axonemal, heavy chain 8): ISO from ClinVar PMID:16199547; ISO from ClinVar PMID:25741868
- Rpgrip1l (Rpgrip1-like): ISO from CTD PMID:17558407
- Dnah11 (dynein, axonemal, heavy chain 11): ISO from ClinVar PMID:25741868
- Ccno (cyclin O): ISO from ClinVar PMID:24747639
- Ift122 (intraflagellar transport 122): ISO from CTD PMID:20493458
- Dnaaf2 (dynein, axonemal, assembly factor 2): ISO from ClinVar PMID:28492532
- Dnaaf1 (dynein, axonemal, assembly factor 1): ISO from ClinVar PMID:28492532
- Rpgr (retinitis pigmentosa GTPase regulator): ISO from ClinVar PMID:10480356; ISO PMID:16055928
- Odad1 (outer dynein arm docking complex subunit 1): ISO from ClinVar PMID:28492532
- Dnai2 (dynein, axonemal, intermediate chain 2): ISO from ClinVar PMID:28492532
- Mcidas (multiciliate differentiation and DNA synthesis associated cell cycle protein): ISO from ClinVar PMID:25741868
- Dnai1 (dynein, axonemal, intermediate chain 1): ISO from ClinVar PMID:11713099
- Ofd1 (Ofd1 centriole and centriolar satellite protein): ISO from ClinVar

Further genes annotated to more specific terms (79):
Afg2a Ap1b1 B9d1 B9d2 Brwd1 Cby1 Cc2d2a Ccdc39 Cenpf Cep290 Cfap221 Cfap298 Cfap300 Cfap54 Cfap74 Cftr Ciroz Clxn Crebbp Cybb Daw1 Dnaaf11 Dnaaf19 Dnaaf3 Dnaaf4
Dnaaf5 Dnaaf6 Dnah1 Dnah6 Dnah7 Dnah9 Dnajb13 Dnal1 Dpcd Drc1 Drc2 Drc4 Dvl1 E2f6 Foxj1 Fto Gas2l2 Gipc3 Hydin Kcnn4 Lrrc56 Mbl2 Mks1 Mpeg1 Nek10
Nfkb1 Nme5 Nme8 Odad2 Odad3 Odad4 Pcsk5 Pgk1 Rag1 Rlig1 Rsph3 Rsph9 Samd9l Slit2 Spag1 Spef2 Stk36 Tctn1 Tctn2 Tmem17 Tmem216 Tmem67 Tmem67<wpk> Tnni3 Tp73
Ttc12 Ttll1 Tubb4b Zmynd10
